microRNA set: positive regulation of mesenchymal stem cell migration (GO:1905322)
Species: Homo sapiens
Database: miEAA, GO Annotations indirect mature

microRNAs (5):
hsa-miR-151a-3p, hsa-miR-192-5p, hsa-miR-193b-3p, hsa-miR-215-5p, hsa-miR-26b-5p
